# Atp-binding cassette transporters (ABC-T)

Organism: Drosophila melanogaster
Source: FlyBase gene groups

Abcg atp-binding cassette transporter subfamily (ABCG) (15):
Atet, bw, CG11069, CG17646, CG31121, CG3164, CG31689, CG32091, CG4822, CG5853, CG9663, CG9664, E23, st, w

Abch atp-binding cassette transporter subfamily (ABCH) (3):
- CG11147 (uncharacterized protein)
- osy (oskyddad)
- snu (snustorr)

Abcd atp-binding cassette transporter subfamily (ABCD) (2):
- Abcd1 (ATP binding cassette subfamily D member 1)
- Abcd3 (ATP binding cassette subfamily D member 3)

Abca atp-binding cassette transporter subfamily (ABCA) (10):
ldd, CG1494, CG1801, CG6052, Eato, CG42816, Abca3, CG8908, CG43672, CG31213

Abcc atp-binding cassette transporter subfamily (ABCC) (14):
l(2)03659, Cftr, Sur, MRP, CG9270, CG7627, CG10505, Mrp5, CG31793, CG31792, CG7806, CG11898, rdog, Mrp4

Abcb atp-binding cassette transporter subfamily (ABCB) (8):
- Mdr50 (Multi drug resistance 50)
- ABCB7 (ATP binding cassette subfamily B member 7)
- Mdr49 (Multi drug resistance 49)
- CG3156 (uncharacterized protein)
- CG10226 (uncharacterized protein)
- Hmt-1 (Heavy metal tolerance factor 1)
- CG1824 (uncharacterized protein)
- Mdr65 (Multi drug resistance 65)

Identifier: FBgg0000547
Parent terms: subgroup of Atpase-coupled translocases (ATPASETT); subgroup of P-p-bond-hydrolysis-driven transporters (PPTMT); subgroup of Atp-binding cassette transporter-like (ABC-TL)
Child terms with annotated genes: Abcg atp-binding cassette transporter subfamily (ABCG) (15); Abch atp-binding cassette transporter subfamily (ABCH) (3); Abcd atp-binding cassette transporter subfamily (ABCD) (2); Abca atp-binding cassette transporter subfamily (ABCA) (10); Abcc atp-binding cassette transporter subfamily (ABCC) (14); Abcb atp-binding cassette transporter subfamily (ABCB) (8)
